EIF2B2 (Homo sapiens): relations recorded in MSigDB transcription factor motif sets

EIF2B2 has its expression controlled by ELK1; GABPA; GABPB1; GABPB2.